Transcription factor: ZNF274 (zinc finger protein 274)
Species: Homo sapiens
Database: ChEA3 tissue library, skin
Content: genes co-expressed with the factor in samples of this tissue

Co-expressed genes (300):
CRYZP1 OR5BA1P VWA8P1 CHRNA10 RP11-552E4.3 RP5-947P14.2 TMEM62 MSS51 RP11-348H3.2 HSPE1P28 RP11-578O24.2 SMAD6 RP5-1077B9.5 AC104843.4 AC019181.3 S100A5 PPP1R15A AGBL3 ZNF805 RP11-829H16.5 RP11-397E7.4 MTO1 PPP2R2A KIAA1614 WDR59
SUCLG2P2 RP11-421K23.1 CIMAP2 CHIC2 RPL9P3 RP1-130L23.1 DENND1C RP5-1158E12.2 RP4-533D7.3 OR10AE1P UCHL3 RPL39P38 TIPARP TNRC18P1 CEP95 SMURF1 YJEFN3 PAFAH2 RP11-216N14.7 FAM131A AC004980.7 ANKLE2 ARHGEF28 PLEKHM1P1 CLN8
RP11-351E7.2 RP1-73A14.1 CRB3 C7orf57 MBD1 KHNYN RP4-785G19.2 RP11-29O13.1 KMT5B METTL25B DOC2GP EIF5A2 SCHIP1 MYNN DNAH1 RPEP6 ASIP DAPP1 USP17L23 MARK2P8 STARD4 GRIPAP1 NRDE2 ZNF841 DKC1
KLHL21 MTND4LP1 LTO1 ID1 RBMS2P1 AP000322.53 CH507-396I9.3 RPL7P41 OR10AA1P ALS2CL BAIAP2L1 CFAP144P1 KRT18P55 SRMP2 MTCYBP4 TAF1D EIF4A2 IER5 SCRN3 LDC1P ARHGAP27 FAF2 AC073325.2 TMEM45B GTPBP2
PLEKHG6 NWD2 CTB-102L5.4 KLC1 ABHD17AP3 BDP1 OVOL1 RP11-598P20.3 CHMP4C NUP58 PHLDB3 ZNF562 TPPP2 ORC6 ATP2C2 PNP PHLDB2 SMCR8 IRF5 DGKA STAG3L3 PITPNM3 RP11-291H24.1 CARS2 COX7A2P1
PLEKHG3 SOWAHC C22orf23 KRT17P6 ANXA3 ACTR3BP4 PPIP5K1 TRPV3 RP11-29O6.2 SLC10A6 PLCH2 SYCN HINFP RASEF ABL2 ZNF587 RDH13 AP000687.1 AREG STAG3L5P MCL1 AOC2 CHD2 GADD45B ADGRF4
MEAK7 PTF1A EZH1 KRT17P1 RSRC2 COX7CP1 HNRNPA1P76 MALT1 TTLL13 RP11-192H23.4 MYO19 IRF6 RBM15 RUBCN TAS2R6P FANCE XIAP SDCBP2 SH2D3A HCG4B TADA2A AC009060.2 RP11-174N3.4 ZNF611 ETF1P2
DHDH KRT17P2 MRPL49P1 CRIPTOP6 VPS37B PLEKHM1 B4GALNT3 SLC22A20P RP11-314N13.10 UPP1 CELSR1 JMJD7-PLA2G4B ZNF417 LAMB3 MAFG PTCD1 WASH5P EIF4A1 SUB1P1 SYTL1 MEIOC EPHA2 OXSR1 MRPL50 TSSC2
MT1F VN1R69P DPY19L2P2 NBPF1 RP11-744D14.1 CUL9 POU5F1P5 RNF43 RP11-64B16.2 STAP2 SFSWAP WDFY2 FLCN DENND3 CCK ATF3 ERRFI1 RP4-603I14.3 GPBAR1 ARL5B SIRT7 SDR9C7 RPSAP20 MROH1 KRT23
GSX2 PLCXD2 TYRO3P ITGA3 DAGLB RHBDF2 POMZP3 PRSS22 RP11-118B18.3 CLK3 MARK2P6 DPH1 PLEKHG5 TGIF1 RP11-124L9.1 ECEL1P2 COL17A1 INAVA DDX27 SMG1P7 KRT17 SACK1G AVL9 YRDC PABPC1P7
KLF6 ETS2 RPS20P21 GADD45A EVPLL GPCPD1 KLC3 ITPKC BPI EHF AC091813.2 ZNF740 FRMD4B GOLGA8B SLFNL1 IL20 C15orf40 RELT COL7A1 NLRP10 RP3-454G6.2 NDRG1 NBPF9 ZNF551 NRIP1
GGA1 KCNK1 YIPF4 ARHGEF4 GRB7 MTF2 SPDL1 JUN MICAL2 MIDN METTL21A PEX26 CCDC148 RNF223 TCF7 ZNF83 SACK1F THAP12P3 MAP3K9 RC3H2 HCG4P11 MISP CYP2W1 LLGL2 CENATAC
